split hand-foot malformation 1
Rattus norvegicus, Rat Genome Database disease ontology annotations

A split-hand/foot malformation that has material basis in contiguous gene mutations caused by deletion, duplication, or rearrangement of chromosome 7q21.3 involving the DSS1, DLX5, and DLX6 genes and possible regulatory elements in the region.

Identifier: DOID:0090021
Synonyms: DLX6-RELATED CONDITION; SHFD1; SHFM1; SHSF1; split-hand/foot malformation 1 with or without deafness; split hand foot deformity 1
Parent terms: is a autosomal dominant disease; is a split hand-foot malformation
Evidence codes: ISO sequence orthology; ISS sequence or structural similarity

Genes annotated directly (2):
- Dlx5 (distal-less homeobox 5): ISO from OMIM; ISO from ClinVar PMID:25741868; ISS from MouseDO
- Dlx6 (distal-less homeobox 6): ISS from MouseDO
